Organism: Xenopus laevis
Source: Alliance of Genome Resources disease annotations
Evidence codes: IEA electronic annotation

Associated genes (2):
- spry4.L (sprouty RTK signaling antagonist 4 L homeolog): implicated via orthology, IEA based on SPRY4 (Hsa)
- spry4.S (sprouty RTK signaling antagonist 4 S homeolog): implicated via orthology, IEA based on SPRY4 (Hsa)

Disease: hypogonadotropic hypogonadism 17 with or without anosmia
A hypogonadotropic hypogonadism that has material basis in heterozygous mutation in the SPRY4 gene on chromosome 5q31, sometimes in association with mutations in other genes.
Identifier: DOID:0090079
Synonyms: HH17; SPRY4-related condition
Parent terms: is a autosomal dominant disease; is a hypogonadotropic hypogonadism; is a Olfaction Disorders
